GO term: pantothenate metabolic process
Species: Bos taurus
Database: Gene Ontology annotations
Description: The chemical reactions and pathways involving pantothenate, the anion of pantothenic acid, the amide of beta-alanine and pantoic acid. It is a B complex vitamin that is a constituent of coenzyme A and is distributed ubiquitously in foods.
Identifier: GO:0015939
Synonyms: pantothenate metabolism; vitamin B5 metabolic process; vitamin B5 metabolism
Parent terms: is a modified amino acid metabolic process; is a monocarboxylic acid metabolic process
Aspect: biological process
Evidence codes: IBA biological aspect of ancestor; IEA electronic annotation; ISS sequence or structural similarity

Genes annotated directly (3):
- PANK2 (pantothenate kinase 2): involved in, IEA
- VNN2 (vanin 2): involved in, IBA; IEA
- VNN1 (vanin 1): involved in, IBA; IEA; ISS
